Organism: Rattus norvegicus
Source: Gene Ontology annotations
Aspect: biological process
Evidence codes: IEA electronic annotation; ISO sequence orthology; ISS sequence or structural similarity

Genes annotated directly (6):
- Notch2 (notch receptor 2): involved in, ISO
- Dll1 (delta like canonical Notch ligand 1): involved in, ISO
- Heyl (hes-related family bHLH transcription factor with YRPW motif-like): involved in, IEA; ISO
- Tsc2 (TSC complex subunit 2): acts upstream of or within, ISO
- Aqp11 (aquaporin 11): acts upstream of or within, ISO | involved in, ISS; ISO
- Abcc2 (ATP binding cassette subfamily C member 2): acts upstream of or within, ISO

Further genes annotated to more specific terms (13):
- Slc2a5 (solute carrier family 2 member 5)
- Ctns (cystinosin, lysosomal cystine transporter)
- Slc15a1 (solute carrier family 15 member 1)
- Lrp2 (LDL receptor related protein 2)
- Slc4a4 (solute carrier family 4 member 4)
- Slc22a6 (solute carrier family 22 member 6)
- Aqp1 (aquaporin 1)
- Acat1 (acetyl-CoA acetyltransferase 1)
- Anpep (alanyl aminopeptidase, membrane)
- Slc22a1 (solute carrier family 22 member 1)
- Pkd1 (polycystin 1, transient receptor potential channel interacting)
- Commd5 (COMM domain containing 5)
- Slc15a2 (solute carrier family 15 member 2)

GO term: proximal tubule development
The process whose specific outcome is the progression of the proximal tubule over time, from its formation to the mature structure. In mammals, the proximal tubule is a nephron tubule that connects Bowman's capsule to the descending thin limb of the loop of Henle. It has a brush border epithelial morphology.
Identifier: GO:0072014
Parent terms: is a nephron tubule development
Child terms with annotated genes: proximal convoluted tubule development (2); proximal straight tubule development (1); proximal tubule morphogenesis (2); metanephric proximal tubule development (11)
